Organism: Mus musculus
Source: Gene Ontology annotations
Aspect: molecular function
Evidence codes: IBA biological aspect of ancestor; IDA direct assay; IEA electronic annotation; IMP mutant phenotype; ISO sequence orthology; ISS sequence or structural similarity

Genes annotated directly (9):
- Calr (calreticulin): enables, IEA; ISO
- Eif4enif1 (eukaryotic translation initiation factor 4E nuclear import factor 1): enables, IEA
- Nup214 (nucleoporin 214): enables, IEA
- Ranbp17 (RAN binding protein 17): enables, IEA; IBA
- Xpo1 (exportin 1): enables, IDA PMID:12446771; IMP PMID:12446771; IMP PMID:31340148; IEA; 2 more
- Xpo4 (exportin 4): enables, IEA; ISS; IBA; ISO
- Xpo5 (exportin 5): enables, IDA PMID:12426392; IEA; IBA; ISO
- Xpo6 (exportin 6): enables, IEA; ISO
- Xpo7 (exportin 7): enables, IEA; IBA; ISO

Genes annotated directly: enables, IBA (4):
Cse1l, Ipo13, Tnpo3, Nup42

GO term: nuclear export signal receptor activity
Combining with a nuclear export signal (NES) on a cargo to be transported, to mediate transport of a the cargo through the nuclear pore, from the nuclear lumen to the cytoplasm. The cargo can be either a RNA or a protein.
Identifier: GO:0005049
Synonyms: NES receptor
Parent terms: is a nucleocytoplasmic carrier activity
